c-di-GMP signaling
Escherichia coli K-12, Gene Ontology annotations

Any process that mediates the transfer of information from one cell to another using c-di-GMP as the signal.

Identifier: GO:0061939
Synonyms: 3',5'-cyclic di-GMP signaling; cyclic di-(3':5')-guanosine monophosphate signaling; cyclic di-GMP signaling; cyclic diguanylate signaling
Parent terms: is a cell-cell signaling
Aspect: biological process
Evidence codes: IBA biological aspect of ancestor

Genes annotated directly (1):
- dgcT (putative diguanylate cyclase DgcT): involved in, IBA
